Clarias fuscus: curated Gene Ontology annotations
Source: UniProt-GOA
Evidence codes: ISS sequence or structural similarity

mitochondrial inner membrane (cellular component, GO:0005743)
- mt-cyb (Cytochrome b): located in, ISS
